GO term: L-amino acid transport
Species: Bos taurus
Database: Gene Ontology annotations
Description: The directed movement of L-enantiomer amino acids into, out of or within a cell, or between cells, by means of some agent such as a transporter or pore.
Identifier: GO:0015807
Parent terms: is a amino acid transport; is a carboxylic acid transport; is a nitrogen compound transport
Child terms with annotated genes: L-glutamine transport (8); L-alanine transport (5); L-cystine transport (4); L-leucine transport (7); proline transport (5); L-serine transport (5); tyrosine transport (1); L-cysteine transport (2); L-glutamate import (19); L-lysine transport (7); L-histidine transport (1); L-alpha-amino acid transmembrane transport (50)
Aspect: biological process
Evidence codes: IEA electronic annotation

Genes annotated directly (1):
- SLC7A1 (solute carrier family 7 member 1): involved in, IEA

Further genes annotated to more specific terms (62):
ARL6IP5 SLC36A4 SLC25A13 SLC38A3 SLC1A6 SLC38A8 LOC506670 MFSD12 SLC1A4 SLC36A2 SLC47A1 SLC38A1 SLC38A11 SLC25A12 SLC7A7 SLC25A26 SLC43A1 TTYH1 CTNS SLC17A6 LLGL2 SLC7A3 SLC66A1 VPS54 TMEM44
SLC7A11 SLC38A5 SLC7A9 SLC6A17 TTYH3 SLC25A45 SLC7A2 SLC38A7 SLC25A22 SLC6A15 SLC17A7 SLC25A29 SLC1A7 UCP2 SLC1A1 SLC36A1 SLCO3A1 SFXN1 SLC15A4 SLC1A5 SLC38A2 SLC38A6 SLC22A2 SLC25A15 SLC38A10
SLC38A9 SLC1A3 SLC43A2 MGC138914 SLC7A8 SLC6A20 SLC1A2 LOC504861 LOC525820 SFXN3 SLC7A6 SLC3A1
